Organism: Homo sapiens
Source: Enrichr library PFOCR Pathways 2023
Set type: genes read from a pathway figure of a published paper
Resource: https://pfocr.wikipathways.org/

Genes (13):
AMOTL2, AREG, BIRC5, CCN1, CCN2, LATS1, LATS2, MOB1A, MOB1B, MST1, NF2, SAV1, TAFAZZIN

Set: PMC4562315 F1
Study: PMC4562315
